GO term: Slx1-Slx4 complex
Species: Bos taurus
Database: Gene Ontology annotations
Description: A heterodimeric protein complex that possesses an endonuclease activity that specifically cleaves certain types of branched DNA structures; because such structures often form during the replication ribosomal DNA (rDNA) repeats, the complex plays a role in the maintenance of rDNA. The subunits are known as Slx1 and Slx 4 in budding and fission yeasts, and are conserved in eukaryotes.
Identifier: GO:0033557
Parent terms: is a nuclear protein-containing complex; part of nuclear chromosome
Aspect: cellular component
Evidence codes: IBA biological aspect of ancestor; IEA electronic annotation

Genes annotated directly (2):
- SLX1A (structure-specific endonuclease subunit SLX1A): part of, IEA; IBA
- SLX4 (SLX4 structure-specific endonuclease subunit): part of, IEA
